Recurrent Klebsiella infection
Homo sapiens, Human Phenotype Ontology gene annotations

Increased susceptibility to Klebsiella infections as manifested by recurrent episodes of Klebsiella infection.

Identifier: HP:0002742
Synonyms: Chronic Klebsiella infection; Klebsiella infections, recurrent; Persistent Klebsiella infection; Recurrent infection with Klebsiella species; Recurrent infection with Klebsiella spp; Recurrent Klebsiella infections
Parent terms: is a Recurrent gram-negative bacterial infections; is a Unusual Klebsiella infection

Genes with this phenotype in their diseases (6):
- CYBA (cytochrome b-245 alpha chain): granulomatous disease, chronic, autosomal recessive, cytochrome b-negative (OMIM:233690)
- CYBB (cytochrome b-245 beta chain): granulomatous disease, chronic, X-linked (OMIM:306400)
- IL12RB1 (interleukin 12 receptor subunit beta 1): Mendelian susceptibility to mycobacterial diseases due to complete IL12RB1 deficiency (ORPHA:319552, very rare)
- MBL2 (mannose binding lectin 2): mannose-binding lectin deficiency (OMIM:614372)
- NCF1 (neutrophil cytosolic factor 1): granulomatous disease, chronic, autosomal recessive, cytochrome b-positive, type 1 (OMIM:233700)
- NCF2 (neutrophil cytosolic factor 2): granulomatous disease, chronic, autosomal recessive, cytochrome b-positive, type 2 (OMIM:233710)
